microtubule plus end polymerase activity
Macaca mulatta, Gene Ontology annotations

Catalysis of the transfer of tubulin dimers to the plus end of a microtubule. The reaction is reversible depending on the availability of dimers.

Identifier: GO:0061863
Parent terms: is a transferase activity; is a catalytic activity, acting on a protein
Aspect: molecular function
Evidence codes: IBA biological aspect of ancestor; IEA electronic annotation

Genes annotated directly (2):
- CLASP2 (cytoplasmic linker associated protein 2): enables, IEA
- CKAP5 (cytoskeleton associated protein 5): enables, IEA; IBA
